GO term: craniofacial suture morphogenesis
Species: Mus musculus
Database: Gene Ontology annotations
Description: The process in which any suture between cranial and/or facial bones is generated and organized.
Identifier: GO:0097094
Parent terms: is a anatomical structure morphogenesis; part of bone morphogenesis; part of cranial skeletal system development
Child terms with annotated genes: cranial suture morphogenesis (9)
Aspect: biological process
Evidence codes: IEA electronic annotation; IGI genetic interaction; IMP mutant phenotype; ISO sequence orthology; ISS sequence or structural similarity

Genes annotated directly (9):
- Foxn3 (forkhead box N3): acts upstream of or within, IMP PMID:20691664
- Frem1 (Fras1 related extracellular matrix protein 1): involved in, ISS; IEA; ISO
- Megf8 (multiple EGF-like-domains 8): involved in, IEA; ISO
- Mmp14 (matrix metallopeptidase 14 (membrane-inserted)): acts upstream of or within, IGI with Mmp16 PMID:18022611
- Mmp16 (matrix metallopeptidase 16): acts upstream of or within, IGI with Mmp14 PMID:18022611
- Neurog1 (neurogenin 1): involved in, IEA; ISO
- Rab23 (RAB23, member RAS oncogene family): involved in, ISS; ISO
- Tifab (TRAF-interacting protein with forkhead-associated domain, family member B): involved in, IEA; ISO
- Tmem107 (transmembrane protein 107): acts upstream of or within, IMP PMID:28954202

Further genes annotated to more specific terms (9):
- Msx2 (msh homeobox 2)
- Gli3 (GLI-Kruppel family member GLI3)
- Fgf4 (fibroblast growth factor 4)
- Insig2 (insulin induced gene 2)
- Fgfr2 (fibroblast growth factor receptor 2)
- Bmp4 (bone morphogenetic protein 4)
- Twist1 (twist basic helix-loop-helix transcription factor 1)
- Tgfb1 (transforming growth factor, beta 1)
- Insig1 (insulin induced gene 1)
